ribosome assembly (GO:0042255)
Mus musculus, miEAA, GO Annotations indirect mature

microRNAs (24):
mmu-miR-10b-5p, mmu-miR-706, mmu-miR-759, mmu-miR-10a-5p, mmu-miR-5135, mmu-miR-804, mmu-miR-1195, mmu-miR-878-3p, mmu-miR-323-5p, mmu-miR-339-5p, mmu-miR-489-3p, mmu-miR-425-5p, mmu-miR-3089-5p, mmu-miR-329-3p, mmu-miR-139-5p, mmu-miR-3086-5p, mmu-miR-9-5p, mmu-miR-466i-3p, mmu-miR-7b-5p, mmu-miR-3082-5p, mmu-miR-1199-5p, mmu-miR-362-3p, mmu-miR-709, mmu-miR-665-3p
